# adrenal gland disease

Organism: Xenopus laevis
Source: Alliance of Genome Resources disease annotations
Evidence codes: IEA electronic annotation

An endocrine system disease that is located in the adrenal gland.

Associated genes (2):
- scnn1b.L (sodium channel, non voltage gated 1 beta subunit L homeolog): implicated via orthology, IEA based on SCNN1B (Hsa)
- scnn1b.S (sodium channel, non voltage gated 1 beta subunit S homeolog): implicated via orthology, IEA based on SCNN1B (Hsa)

Further genes annotated to more specific terms (69):
- aaas.L (aladin WD repeat nucleoporin L homeolog)
- abcd1.L (ATP binding cassette subfamily D member 1 L homeolog)
- abcd1.S (ATP binding cassette subfamily D member 1 S homeolog)
- acox1.L (acyl-CoA oxidase 1, palmitoyl L homeolog)
- acox1.S (acyl-CoA oxidase 1, palmitoyl S homeolog)
- acsbg1.L (acyl-CoA synthetase bubblegum family member 1 L homeolog)
- armc5.L (armadillo repeat containing 5 L homeolog)
- avpr1b.S (arginine vasopressin receptor 1B S homeolog)
- bsnd.L (barttin CLCNK-type chloride channel accessory beta subunit L homeolog)
- bsnd.S (barttin CLCNK-type chloride channel accessory beta subunit S homeolog)
- cacna1h.L (calcium channel, voltage-dependent, T type, alpha 1H subunit L homeolog)
- cacna1h.S (calcium channel, voltage-dependent, T type, alpha 1H subunit S homeolog)
- ciita.L (class II, major histocompatibility complex, transactivator L homeolog)
- ciita.S (class II, major histocompatibility complex, transactivator S homeolog)
- clcn2.L (chloride voltage-gated channel 2 L homeolog)
- clcn2.S (chloride voltage-gated channel 2 S homeolog)
- clcnkb.L (chloride channel, voltage-sensitive Kb L homeolog)
- clcnkb.S (chloride channel, voltage-sensitive Kb S homeolog)
- clec16a.L (C-type lectin domain family 16 member A L homeolog)
- clec16a.S (C-type lectin domain family 16 member A S homeolog)
- cyp11a1.S (cytochrome P450 family 11 subfamily A member 1 S homeolog)
- cyp17a1.L (cytochrome P450 family 17 subfamily A member 1 L homeolog)
- cyp21a2.L (cytochrome P450 family 21 subfamily A member 2, gene 1 L homeolog)
- gnas.L (GNAS complex locus L homeolog)
- gnas.S (GNAS complex locus S homeolog)
- hsd11b2.L (hydroxysteroid (11-beta) dehydrogenase 2 L homeolog)
- igfals.L (insulin like growth factor binding protein acid labile subunit L homeolog)
- kcnj1.L (potassium inwardly rectifying channel subfamily J member 1 L homeolog)
- kcnj1.S (potassium inwardly rectifying channel subfamily J member 1 S homeolog)
- kcnj5.L (potassium inwardly rectifying channel subfamily J member 5 L homeolog)
- kcnj5.S (potassium inwardly rectifying channel subfamily J member 5 S homeolog)
- kdm1a.L (lysine (K)-specific demethylase 1A L homeolog)
- kdm1a.S (lysine (K)-specific demethylase 1A S homeolog)
- mc2r.L (melanocortin 2 receptor L homeolog)
- mmp2.S (matrix metallopeptidase 2 S homeolog)
- mmp9.2.L (matrix metallopeptidase 9 gene 2 L homeolog)
- mmp9.2.S (matrix metallopeptidase 9 gene 2 S homeolog)
- mmp9.S (matrix metallopeptidase 9 gene 1 S homeolog)
- mrap.L (melanocortin 2 receptor accessory protein L homeolog)
- nnt.L (nicotinamide nucleotide transhydrogenase L homeolog)
- nnt.S (nicotinamide nucleotide transhydrogenase S homeolog)
- nr0b1.L (nuclear receptor subfamily 0 group B member 1 L homeolog)
- nr0b1.S (nuclear receptor subfamily 0 group B member 1 S homeolog)
- nr3c1.L (nuclear receptor subfamily 3 group C member 1 L homeolog)
- nr3c1.S (nuclear receptor subfamily 3 group C member 1 S homeolog)
- pde11a.L (phosphodiesterase 11A L homeolog)
- pde11a.S (phosphodiesterase 11A S homeolog)
- pde8b.L (phosphodiesterase 8B L homeolog)
- pde8b.S (phosphodiesterase 8B S homeolog)
- pex5.S (peroxisomal biogenesis factor 5 S homeolog)
- pole.L (polymerase (DNA directed), epsilon, catalytic subunit L homeolog)
- pomc.L (proopiomelanocortin L homeolog)
- pomc.S (proopiomelanocortin S homeolog)
- por.L (P450 (cytochrome) oxidoreductase L homeolog)
- por.S (P450 (cytochrome) oxidoreductase S homeolog)
- prkaca.L (protein kinase, cAMP-dependent, alpha catalytic subunit L homeolog)
- prkaca.S (protein kinase, cAMP-dependent, alpha catalytic subunit S homeolog)
- prkar1a.L (protein kinase cAMP-dependent type I regulatory subunit alpha L homeolog)
- prkar1a.S (protein kinase cAMP-dependent type I regulatory subunit alpha S homeolog)
- ptn.L (pleiotrophin L homeolog)
- ptn.S (pleiotrophin S homeolog)
- ptpn22.L (protein tyrosine phosphatase non-receptor type 22 L homeolog)
- ren.S (renin S homeolog)
- slc12a1.L (solute carrier family 12 member 1 L homeolog)
- star.L (steroidogenic acute regulatory protein L homeolog)
- star.S (steroidogenic acute regulatory protein S homeolog)
- tp53.L (tumor protein p53 L homeolog)
- tp53.S (tumor protein p53 S homeolog)
- txnrd2.S (thioredoxin reductase 2 S homeolog)

Identifier: DOID:9553
Synonyms: adrenal gland diseases
Parent terms: is a endocrine system disease
Child terms with annotated genes: congenital adrenal hyperplasia (10); familial glucocorticoid deficiency (5); adrenal cortex disease (40); Adrenal Gland Neoplasms (6); Adrenal Insufficiency (26)
